Factor: ZNF565 (zinc finger protein 565)
Species: Homo sapiens
Database: ChIP-Atlas target genes
Method: ChIP-seq peaks within 1 kb of the transcription start site, averaged over public experiments; at most 1,000 genes are listed

Genes ranked by mean peak score (172):
P4HB, WDR74, NPAS4, BMAL1, UBE3C, HTR5A, ARID4A, MPND, PGP, AKR1E2, KPNB1, SNF8, ZNF426, DNAJB4, AP3M2, DOLPP1, C12orf57, XKR6, CPLX2, SIRT4, HM13, UBALD2, UCKL1, IQSEC3, SPAG9,
NUDT18, PPP5D1P, CALM3, FGGY, ANAPC10, ABCE1, ZBTB14, TRMO, MAN1B1, ZNF593, C1orf232, BABAM1, VPS37B, ATP9B, TNFAIP1, IFT20, KLHL20, RNF130, KICS2, HAUS5, ARG2, NR3C1, GLYCTK, LEPROTL1, PSTK,
TTI2, TEAD1, PDE4A, DHRS3, FEM1A, NFASC, LDAH, CXXC1, USP28, IBA57, RBM42, ZC3H4, MCOLN1, TIPRL, CHD4, DYRK2, CNOT1, CHGB, H2BC5, SULT2B1, SUMO2, PAK1, POLR2J3, MTRNR2L2, ANAPC4,
H2AC16, PEMT, ZZZ3, RAB37, PDSS1, ARIH1, PLEKHF2, PIP4P1, SKA2, PRR11, MYL6, ZFP37, SCRIB, LOC100287896, LIPT2, XKR7, WDR36, UBE2H, GSPT1, LRRC37A3, POLDIP3, YTHDC2, HEXIM1, DHX40, TEDC1,
AOPEP, SVOP, NOP53, BRD2, TBL1X, RAB7A, PPM1E, PRC1, SPATC1L, COXFA4, CLPB, ZNF547, TRAPPC2B, RPP14, HEMK2, HTD2, CALM1, SLC44A1, MIER1, OAZ1, MKLN1, ZNF518A, RAD23A, RPS29, PPP6R3,
C1orf174, ZFYVE27, POLG2, CDIP1, DDX1, THUMPD3, SLC39A3, KNL1, RFX1, RBM28, IFT57, NELFA, HUS1, TACO1, PGGT1B, MAPKAPK5, EIF1, VPS35L, SAV1, ECI1, ABHD1, MPZL3, ATP5MC1, ADNP, PRAF2,
COIL, PRPSAP1, NGDN, ZKSCAN7, ESYT2, SLC33A1, DNMT3A, ZNF562, UBE4A, CUL5, SNX17, EIF2B4, CCDC124, PSMF1, ZNF687, BMS1, SLC35E2B, PSMG3, TXNDC15, DAZAP1, UNK, DENND6A
